Organism: Rattus norvegicus
Source: Gene Ontology annotations
Aspect: biological process
Evidence codes: IDA direct assay; IEP expression pattern; ISO sequence orthology

Genes annotated directly (3):
- Sipa1 (signal-induced proliferation-associated 1): involved in, IDA PMID:15196935
- Aqp2 (aquaporin 2): acts upstream of or within, ISO | involved in, IDA PMID:15196935
- Avpr1a (arginine vasopressin receptor 1A): involved in, IEP PMID:11796498

GO term: cellular response to water deprivation
Any process that results in a change in state or activity of a cell (in terms of movement, secretion, enzyme production, gene expression, etc.) as a result of deprivation of water.
Identifier: GO:0042631
Synonyms: cellular response to drought
Parent terms: is a response to water deprivation; is a cellular response to stress; is a cellular response to water stimulus
